Set: PLIN3
Species: Homo sapiens
Database: Harmonizome dataset Pathway Commons Protein-Protein Interactions
Description: perilipin 3. Mannose 6-phophate receptors (MPRs) deliver lysosomal hydrolase from the Golgi to endosomes and then return to the Golgi complex. The protein encoded by this gene interacts with the cytoplasmic domains of both cation-independent and cation-dependent MPRs, and is required for endosome-to-Golgi transport. This protein also binds directly to the GTPase RAB9 (RAB9A), a member of the RAS oncogene family. The interaction with RAB9 has been shown to increase the affinity of this protein for its cargo. Multiple transcript variants encoding different isoforms have been found for this gene.[provided by RefSeq, Aug 2009] (NCBI Entrez Gene Database, 10226)
Link: http://www.ncbi.nlm.nih.gov/gene/10226
Set type: interacting protein
Association: protein-protein associations from low-throughput or high-throughput protein-protein interaction data
Measurement: association by data aggregation

Genes (1141):
AAMP, AARS1, ABCD1, ABI1, ABR, ACACA, ACAP2, ACLY, ACOT11, ACOT8, ACSF2, ACSL4, ACSS2, ACTA2, ACTB, ACTG1, ACTG2, ACTN1, ACTN2, ACTN3, ACTN4, ADAM10, ADK, ADRM1, ADSL,
AFG3L2, AGK, AGPAT5, AGR2, AHCY, AHNAK, AIDA, AIMP1, AKT1S1, ALAD, ALDH18A1, ALDH1L2, ALDH2, ALYREF, ANAPC7, ANKFY1, ANKMY2, ANKRD11, ANP32A, ANPEP, ANXA1, ANXA11, ANXA2, ANXA3, ANXA4,
ANXA5, ANXA6, ANXA7, ANXA9, AP1B1, AP1G1, AP1M2, AP1S1, AP2A1, AP2A2, AP2B1, AP2M1, AP3B1, AP3D1, AP3M1, AP3S1, APEH, APP, APPL2, ARAF, ARAP1, ARAP3, ARCN1, ARF1, ARF4,
ARF6, ARFGEF1, ARFGEF2, ARFRP1, ARHGAP1, ARHGAP17, ARHGAP18, ARHGAP35, ARHGAP4, ARHGAP8, ARHGDIB, ARHGEF1, ARHGEF10L, ARHGEF2, ARHGEF26, ARHGEF7, ARL1, ARL15, ARL2, ARL5A, ARL6IP1, ARL8A, ARL8B, ARRB1, ASAH1,
ASPSCR1, ATAD1, ATAD3A, ATAD3C, ATG3, ATG5, ATG7, ATL3, ATM, ATP1A1, ATP1A2, ATP1A3, ATP1A4, ATP2A1, ATP2A2, ATP2A3, ATP2B1, ATP2B2, ATP2B3, ATP2B4, ATP4A, ATP5F1B, ATP6V0C, ATP6V0D1, ATP6V1A,
ATP6V1B2, ATP6V1C1, ATP6V1C2, ATP6V1D, ATP6V1E1, ATP6V1G1, ATP6V1H, ATR, ATXN10, BABAM2, BAG6, BAIAP2, BAZ1A, BAZ1B, BCAP29, BCAP31, BCCIP, BET1, BIN1, BLOC1S1, BLOC1S2, BLOC1S4, BLOC1S5, BLOC1S6, BNIP1,
BPNT1, BTF3L4, BUB3, BZW1, BZW2, C11orf58, CAB39, CACYBP, CADPS2, CALM1, CALR, CALU, CAMK2D, CAND1, CANX, CAP1, CAPG, CAPN2, CAPZA1, CAPZA2, CAPZB, CARD9, CARS1, CASK, CASP3,
CAT, CBS, CCDC22, CCDC50, CCND1, CCT2, CCT3, CCT5, CCT6A, CCT7, CCT8, CD9, CDC23, CDC37, CDC42, CDC42BPB, CDC42BPG, CDC42SE2, CDC5L, CDIPT, CDK1, CDK11A, CDK4, CDK5, CENPV,
CES2, CFL1, CHD3, CHD4, CHEK1, CHI3L1, CHMP1A, CHMP1B, CHMP2A, CHMP5, CHMP6, CHP1, CIB1, CISD2, CKAP4, CKAP5, CLASP2, CLCN7, CLGN, CLN5, CLNS1A, CLPB, CLTA, CLTC, CLTCL1,
CNN2, CNOT10, CNOT11, CNOT3, CNPY3, COASY, COG1, COG3, COG4, COG5, COG6, COLGALT1, COMMD3, COPA, COPB1, COPB2, COPE, COPG1, COPG2, COPS2, COPS3, COPS4, COPS5, COPS6, COPS7A,
COPS7B, COPS8, COPZ1, CORO7, CPLX1, CPNE1, CPNE3, CPSF6, CPT1A, CSDE1, CSE1L, CSNK1A1, CSNK1D, CSNK2A2, CSTF3, CTNNB1, CTNND1, CTPS1, CTPS2, CTSA, CUL2, CUL3, CUL4A, CUL4B, CUX1,
CYFIP1, CYFIP2, CYRIA, CYRIB, DARS1, DBNL, DCTN2, DCTN3, DDB1, DDOST, DGKK, DGKQ, DHCR24, DHCR7, DHPS, DHX15, DHX9, DIAPH1, DIDO1, DLST, DNAAF5, DNAJA1, DNAJA2, DNAJC9, DNM1,
DNM1L, DNM2, DNM3, DNMBP, DOCK1, DOCK5, DOCK6, DOCK8, DOP1B, DPYSL2, DRG1, DSG2, DST, DSTN, DTNBP1, DTYMK, DUSP3, DYNC1H1, DYNC1I2, DYNC1LI1, DYNC1LI2, DYNLL1, DYNLRB1, ECPAS, ECSIT,
EEF1D, EEF1G, EEF2, EFHD2, EFTUD2, EGFR, EHD1, EHD4, EIF2B1, EIF2B2, EIF2B3, EIF2B4, EIF2B5, EIF2D, EIF3B, EIF3D, EIF3F, EIF3H, EIF4A1, EIF4A2, EIF4A3, EIF4G1, EIF4G3, ELMO1, ELMO2,
ELMO3, ENO1, EPB41L2, EPB41L5, EPHA2, EPHB2, EPS8, EPS8L2, EPS8L3, ERBB3, ERBIN, ERGIC1, ERGIC2, ERGIC3, ERLIN1, ERLIN2, ESYT1, ESYT2, EXOC1, EXOC2, EXOC3, EXOC4, EXOC5, EXOC6, EXOC7,
EXOC8, EXPH5, EZR, FAF2, FANCD2, FANCI, FAR1, FASN, FDFT1, FERMT1, FGD3, FGD4, FIG4, FKBP8, FLII, FLNA, FLNB, FLNC, FLOT1, FNBP1L, FNTB, FRMPD3, FUBP1, G6PD, GAA,
GADD45GIP1, GALC, GALK1, GAPDH, GAPVD1, GARS1, GART, GBA1, GBF1, GDI1, GDI2, GFPT1, GFPT2, GIGYF2, GLMN, GLYR1, GM2A, GMPS, GNA11, GNA12, GNA13, GNAI1, GNAI2, GNAI3, GNAL,
GNAO1, GNAQ, GNAS, GNAT3, GNB1, GNE, GOLGA7, GOLIM4, GOLPH3, GOLPH3L, GOLT1B, GOPC, GOSR1, GOSR2, GPA33, GPN1, GPRC5A, GRB2, GRIPAP1, GRK2, GRK3, GRTP1, GSK3B, GTPBP1, HADHA,
HADHB, HARS1, HAT1, HAUS1, HAUS3, HAX1, HCFC1, HEATR3, HGS, HIP1, HIP1R, HLA-B, HLA-C, HMGB1, HNRNPD, HNRNPH1, HNRNPM, HNRNPR, HOOK1, HOOK2, HSF1, HSP90AA1, HSP90AA2P, HSP90AA4P, HSP90AB1,
HSP90AB2P, HSP90AB4P, HSP90B1, HSPA1B, HSPA9, HSPD1, HTT, HUWE1, IARS1, IDH1, IDH2, IGBP1, IGF2R, IKBIP, IKBKB, IKBKG, ILF3, ILK, ILKAP, IMMT, IMPDH2, IPCEF1, IPO11, IPO4, IPO5,
IPO7, IPO8, IPO9, IQGAP1, IQGAP2, IQGAP3, IRF9, IST1, ITGB2, ITPK1, JAK1, KARS1, KCTD12, KHDRBS1, KHSRP, KIF11, KIF1A, KIF20B, KIF2A, KIF4A, KIF5A, KIF5B, KIF5C, KIFC1, KLC1,
KLC2, KLC4, KNTC1, KPNB1, KTN1, LAMP1, LAMP2, LAMTOR3, LANCL1, LAP3, LARS1, LASP1, LCP1, LDHA, LEMD3, LGALS4, LGMN, LGR5, LIN7C, LMAN2, LMO7, LPCAT1, LPCAT2, LRBA, LRCH4,
LRP10, LRPPRC, LRRC8C, LRSAM1, LSG1, LTN1, LYN, M6PR, MAD2L1, MAP1S, MAP2K2, MAP2K3, MAP2K4, MAP7, MAPK1, MAPK13, MAPK14, MAPK3, MAPK7, MAPK8, MAPK8IP3, MAPKAPK2, MAPKAPK3, MAPRE1, MARK2,
MARS1, MAX, MCM2, MCM4, MCM6, MINPP1, MOB1B, MOGS, MON2, MOSPD2, MROH1, MSH2, MSN, MTA2, MTMR2, MTOR, MVB12A, MVP, MX1, MYH11, MYH14, MYH9, MYL12B, MYL6, MYL6B,
MYO1B, MYO1C, MYO1E, MYO1F, MYO6, MYO7B, MYOF, NAAA, NADSYN1, NAGLU, NAP1L1, NAPA, NAPG, NCAPG, NCKAP1, NCKAP1L, NCSTN, NDUFS1, NEDD1, NEDD4, NEK6, NEK9, NEU1, NF1, NF2,
NIBAN1, NIBAN2, NKIRAS2, NOMO1, NONO, NPLOC4, NPM1, NRAS, NRBP1, NRDC, NSF, NSMCE3, NTPCR, NUCLEOLIN, NUDC, NUP50, OGDH, OGDHL, OLA1, OPLAH, OSBP, OSBPL10, OSBPL11, OSBPL3, OSBPL8,
OTULINL, OXSR1, P4HB, PABPC1, PABPC3, PABPC4, PACSIN2, PAICS, PARP6, PCBP1, PCBP2, PCNA, PCTP, PCYOX1, PDCD4, PDCD6, PDCD6IP, PDHA1, PDHB, PDIA3, PDIA6, PDLIM5, PDS5A, PDS5B, PDXK,
PDZD8, PFKFB2, PFKL, PFKM, PFKP, PGAM5, PHB1, PHB2, PHGDH, PHLDA2, PHLDA3, PICK1, PIK3C2B, PIK3R1, PIK3R4, PIN1, PIP4K2C, PITPNA, PITPNB, PITPNM1, PKM, PKN2, PLA2G4A, PLA2G4B, PLAA,
PLCD3, PLEC, PLEK2, PLEKHA1, PLEKHA2, PLEKHA5, PLEKHA7, PLEKHF2, PLEKHG3, PLEKHH1, PLOD1, PLS1, PLS3, PMF1, POLD1, PPA2, PPIA, PPIB, PPM1A, PPM1B, PPP1CA, PPP1CB, PPP1CC, PPP1R7, PPP1R9B,
PPP2CA, PPP2CB, PPP2R1A, PPP2R1B, PPP2R2A, PPP4R2, PPP4R3A, PPP5C, PPT1, PRAF2, PRDX1, PRKAA1, PRKAB1, PRKACA, PRKACB, PRKAG1, PRKAR2A, PRKCA, PRKCD, PRKDC, PRMT1, PRMT5, PRPS2, PRR4, PSAP,
PSEN1, PSMC3, PSMC4, PSMC5, PSMC6, PSMD1, PSMD11, PSMD12, PSMD13, PSMD14, PSMD2, PSMD3, PSMD6, PSMD7, PTER, PTK2, PTK2B, PTP4A1, PTPN1, PTPN6, PTPN9, PYGB, QARS, RAB10, RAB11A,
RAB11B, RAB13, RAB14, RAB17, RAB18, RAB19, RAB1A, RAB1B, RAB20, RAB21, RAB23, RAB25, RAB2A, RAB33B, RAB35, RAB3GAP1, RAB3GAP2, RAB43, RAB5A, RAB5B, RAB5C, RAB6A, RAB7A, RAB8A, RAB9A,
RABAC1, RABEP1, RABL2A, RABL3, RABL6, RAC1, RAC2, RACGAP1, RACK1, RAD23B, RALA, RALB, RAN, RANBP1, RANBP17, RANGAP1, RAP1A, RAP1GDS1, RAP2B, RAPGEF4, RARS1, RASL11A, RB1, RBBP4, RBX1,
RCC2, REPS1, RHEB, RHOA, RHOBTB3, RHOF, RHOG, RHOT1, RHOT2, RIC8A, RIF1, RIMS1, RIN1, RINT1, RMND1, RNH1, RNPEP, ROCK1, RPLP0, RPRD1A, RPS6KA1, RPS6KA2, RPS6KA3, RPS6KA4, RPS6KA5,
RRAS, RRAS2, RRM1, RSF1, RSU1, RTN3, RUFY1, SACM1L, SAR1A, SART3, SCAMP1, SCAMP2, SCAMP3, SCAMP4, SCARB2, SCCPDH, SCFD1, SCFD2, SCP2, SCYL1, SDF4, SDHA, SEC22B, SEC23A, SEC23B,
SEC31A, SEC61A1, SEC61B, SEC61G, SEC63, SEL1L, SELENBP1, SEPTIN10, SEPTIN11, SEPTIN14, SEPTIN2, SEPTIN7, SEPTIN8, SEPTIN9, SERBP1, SERPINB1, SERPINB6, SERPINB8, SERPINH1, SET, SF3A1, SFT2D2, SFT2D3, SFXN3, SGK3,
SGTA, SH2D3A, SH3BP1, SH3GL2, SH3GLB1, SH3GLB2, SHB, SHD, SIGMAR1, SKP1, SLC1A5, SLC25A12, SLC25A13, SLC25A24, SLC25A33, SLC30A9, SLC3A2, SLC7A5, SMAD2, SMAD4, SMARCB1, SMC1A, SMC2, SMC3, SMC4,
SMG1, SNAP23, SNAP29, SNAPIN, SNF8, SNPH, SNTB2, SNX1, SNX12, SNX13, SNX14, SNX15, SNX17, SNX2, SNX27, SNX3, SNX4, SNX5, SNX6, SNX7, SNX8, SNX9, SPART, SPC25, SPECC1L,
SPTAN1, SPTBN1, SQOR, SRP14, SRP68, SRP72, SRP9, SRPRA, ST13P4, STAG1, STAM, STAMBPL1, STARD10, STARD5, STARD7, STAT1, STAT3, STAT5A, STAT5B, STAT6, STEAP3, STK38, STK39, STOML2, STRN3,
STX12, STX16, STX17, STX18, STX3, STX4, STX5, STX7, STXBP2, STXBP3, SUN2, SUPT16H, SURF4, SWAP70, SYK, SYNCRIP, SYNE2, SYNJ2BP, TAGLN2, TALDO1, TAOK1, TAOK3, TAP1, TAP2, TARS1,
TBC1D1, TBC1D10B, TBC1D15, TBC1D17, TBC1D4, TBC1D9B, TBPL1, TEC, TECR, TELO2, TFRC, TGFBRAP1, TIMM50, TJP1, TJP2, TKFC, TLN1, TLN2, TM9SF1, TMED1, TMED10, TMPO, TNFAIP8, TNK1, TNPO1,
TNPO2, TOM1, TP53BP2, TP53I3, TPM3, TPP1, TPT1, TPX2, TRAP1, TRAPPC3, TRAPPC4, TRAPPC5, TRIM24, TRIM28, TRIP13, TRRAP, TSC1, TSG101, TTC19, TTC39B, TTI1, TUBAL3, TUBB1, TUBB3, TUBB4A,
TUBB8, TUBGCP2, TUFM, TXLNA, TXLNG, UBA1, UBA2, UBA5, UBA7, UBC, UBE2O, UBE3C, UBQLN1, UBXN1, UCHL3, UHRF1, ULK3, UNC45A, UNC93B1, UQCRC2, URGCP, USE1, USH1C, USO1, USP15,
USP8, USP9X, VAC14, VAMP3, VAMP7, VAMP8, VAPA, VAPB, VARS1, VASP, VAT1, VAV2, VCP, VDAC2, VIPAS39, VMA21, VPS11, VPS16, VPS18, VPS25, VPS26A, VPS28, VPS29, VPS33A, VPS33B,
VPS35, VPS36, VPS37B, VPS39, VPS45, VPS4A, VPS4B, VPS51, VPS52, VRK1, VSNL1, VTA1, VTI1A, WASF2, WASH2P, WASHC2A, WASHC4, WASHC5, WASL, WDFY1, WDFY3, WDR11, WDR4, WDR77, WLS,
XPO1, XPO4, XPO5, XPO7, XPOT, XRCC4, XRCC5, XRCC6, YIF1A, YKT6, ZFPL1, ZFYVE1, ZMPSTE24, ZW10, ZWILCH, ZWINT
